Organism: Homo sapiens
Source: Human Phenotype Ontology gene annotations

Genes with this phenotype in their diseases (13):
- AARS1 (alanyl-tRNA synthetase 1): Trichothiodystrophy (ORPHA:33364, occasional)
- CARS1 (cysteinyl-tRNA synthetase 1): Trichothiodystrophy (ORPHA:33364, occasional)
- DBR1 (debranching RNA lariats 1): Trichothiodystrophy (ORPHA:33364, occasional)
- ERCC2 (ERCC excision repair 2, TFIIH core complex helicase subunit): Trichothiodystrophy (ORPHA:33364, occasional)
- ERCC3 (ERCC excision repair 3, TFIIH core complex helicase subunit): Trichothiodystrophy (ORPHA:33364, occasional)
- GTF2E2 (general transcription factor IIE subunit 2): Trichothiodystrophy (ORPHA:33364, occasional)
- GTF2H5 (general transcription factor IIH subunit 5): Trichothiodystrophy (ORPHA:33364, occasional)
- H3-3A (H3.3 histone A): Bryant-Li-Bhoj neurodevelopmental syndrome 1 (OMIM:619720, 1/33)
- KAT6A (lysine acetyltransferase 6A): autosomal dominant intellectual disability-craniofacial anomalies-cardiac defects syndrome (OMIM:616268, 3/4)
- MPLKIP (M-phase specific PLK1 interacting protein): Trichothiodystrophy (ORPHA:33364, occasional)
- PIGL (phosphatidylinositol glycan anchor biosynthesis class L): CHIME syndrome (OMIM:280000, 5/6)
- RNF113A (ring finger protein 113A): Trichothiodystrophy (ORPHA:33364, occasional)
- TARS1 (threonyl-tRNA synthetase 1): Trichothiodystrophy (ORPHA:33364, occasional)

Phenotype: Low-set nipples
Placement of the nipples at a lower than normal location.
Identifier: HP:0002562
Parent terms: is a Abnormal nipple morphology
